PMC10361908-10120 2023 1395 MOESM6 ESM.pdf-140-ZBTB11-AS1 ZBTB11
Homo sapiens, Enrichr library Rummagene transcription factors

Study: PMC10361908
Set type: gene sets mined from supplementary tables of open-access papers
Resource: https://rummagene.com/

Genes (24):
- H2AC4 (H2A clustered histone 4)
- F8A3 (coagulation factor VIII associated 3)
- HSH2D (hematopoietic SH2 domain containing)
- POLD2 (DNA polymerase delta 2, accessory subunit)
- F8A1 (coagulation factor VIII associated 1)
- RSRC1 (arginine and serine rich coiled-coil 1)
- NEK3 (NIMA related kinase 3)
- H3C15 (H3 clustered histone 15)
- H3C13 (H3 clustered histone 13)
- IFI27L1 (interferon alpha inducible protein 27 like 1)
- SYTL3 (synaptotagmin like 3)
- ARMC9 (armadillo repeat containing 9)
- CYP1B1 (cytochrome P450 family 1 subfamily B member 1)
- IFI27 (interferon alpha inducible protein 27)
- H3C14 (H3 clustered histone 14)
- ACSF3 (acyl-CoA synthetase family member 3)
- USH1G (USH1 protein network component sans)
- PCDHB16 (protocadherin beta 16)
- F8A2 (coagulation factor VIII associated 2)
- MTLN (mitoregulin)
- H2AC8 (H2A clustered histone 8)
- TNFAIP3 (TNF alpha induced protein 3)
- KCNJ6 (potassium inwardly rectifying channel subfamily J member 6)
- IFI27L2 (interferon alpha inducible protein 27 like 2)
